MP:0013956 decreased colon length
Mus musculus, Enrichr library MGI Mammalian Phenotype 2017

Set type: genes associated with a phenotype

Genes (9):
- B3gnt6 (UDP-GlcNAc:betaGal beta-1,3-N-acetylglucosaminyltransferase 6)
- Enpp3 (ectonucleotide pyrophosphatase/phosphodiesterase 3)
- Ace2 (angiotensin converting enzyme 2)
- Wnt5a (WNT family member 5A)
- Map3k8 (mitogen-activated protein kinase kinase kinase 8)
- Muc2 (mucin 2)
- Nlrp6 (NLR family, pyrin domain containing 6)
- Tlr5 (toll-like receptor 5)
- Rasa1 (RAS p21 protein activator 1)
